microRNA set: NAD+-protein-tyrosine ADP-ribosyltransferase activity (GO:0140808)
Species: Homo sapiens
Database: miEAA, GO Annotations indirect mature

microRNAs (78):
hsa-miR-7851-3p, hsa-miR-1225-3p, hsa-miR-302e, hsa-miR-519a-3p, hsa-miR-30b-5p, hsa-miR-302b-3p, hsa-miR-223-3p, hsa-miR-1229-5p, hsa-miR-375-3p, hsa-miR-372-3p, hsa-miR-555, hsa-miR-577, hsa-miR-6770-5p, hsa-miR-128-3p, hsa-miR-3666, hsa-miR-129-1-3p, hsa-miR-193b-3p, hsa-miR-216b-5p, hsa-miR-520b-3p, hsa-miR-4687-5p, hsa-miR-6809-5p, hsa-miR-379-5p, hsa-miR-130a-3p, hsa-miR-302d-3p, hsa-miR-129-2-3p,
hsa-miR-484, hsa-miR-520c-3p, hsa-miR-520e-3p, hsa-miR-4650-3p, hsa-miR-365b-5p, hsa-miR-4536-5p, hsa-miR-619-3p, hsa-miR-4475, hsa-miR-31-5p, hsa-miR-1253, hsa-miR-21-5p, hsa-miR-3925-5p, hsa-miR-365a-5p, hsa-miR-221-5p, hsa-miR-7-5p, hsa-miR-454-3p, hsa-miR-130b-3p, hsa-miR-373-3p, hsa-miR-4295, hsa-miR-149-5p, hsa-miR-520d-3p, hsa-miR-339-5p, hsa-miR-1303, hsa-miR-519c-3p, hsa-miR-6077,
hsa-miR-4451, hsa-miR-8073, hsa-miR-520a-3p, hsa-miR-6779-3p, hsa-miR-580-3p, hsa-miR-93-3p, hsa-miR-4696, hsa-let-7a-5p, hsa-miR-302c-3p, hsa-miR-301a-3p, hsa-miR-1301-3p, hsa-miR-3189-3p, hsa-miR-3128, hsa-miR-4670-3p, hsa-miR-519b-3p, hsa-miR-335-5p, hsa-miR-301b-3p, hsa-miR-125b-5p, hsa-miR-4775, hsa-miR-4799-5p, hsa-miR-615-3p, hsa-miR-302a-3p, hsa-miR-1225-5p, hsa-miR-6079, hsa-miR-3529-5p,
hsa-miR-874-3p, hsa-miR-3123, hsa-miR-708-5p
